# ZNF652 human tf ARCHS4 coexpression

Organism: Homo sapiens
Source: Enrichr library ARCHS4 TFs Coexp
Set type: genes whose expression correlates most with the named gene across public RNA-seq samples
Resource: http://amp.pharm.mssm.edu/archs4

Genes (299):
SORL1, ELK4, PRRC2C, RPL37AP8, DOCK10, BRWD1, AC006445.6, EEF1A1P31, RPSAP14, CHD2, RABGAP1L, SAP18P2, MBD5, ZNF471, CTC-428G20.1, PLPBP, FAM32A, SNTG1, RILPL1, RIPOR2, ZNF37A, RPL24P4, SPG11, RRAGD, PRLHR,
ANO5, NAIP, MTHFD2P1, OR9Q1, SLC25A45, TRGV10, TULP4, FRG1HP, TLCD2, ZBTB20, PPM1A, TLR3, LRMDA, TPCN2, NLRP12, RP11-122G18.7, TNRC6B, CNOT6L, HMGN1P14, LRRC37A, CTD-2521M24.4, MOSPD2, BAZ2B, PDCD5P2, SULT1B1,
EEF1DP7, CCNI, ZNRF2, PAAF1, ZC3H11D, CTD-2184D3.1, HMGB1P21, RICTOR, KDM5A, RPL19P1, ZNF66, GSTO2, AC008914.1, ARIH1, KRR1P1, FBXO48, ZNF891, CFLAR, ALPK1, TRIM38, RGPD5, ZNF26, ARID4B, BPTF, PCDHB1,
RP11-354K4.1, EXOSC6, HYCC2, SELENOK, GPLD1, SLC25A16, ZNF814, RSKR, DDX28, AGO3, UBE3B, KCNJ15, FKBP1C, RP3-476K8.4, UNC5D, TCEANC, RP3-354N19.3, TTC3, RPSAP47, RPL4P6, ZBTB25, RP11-484L7.1, SCAPER, DUSP16, SLC30A4,
BRD10, DZANK1, ATM, ATF4P2, CHD9, DMAC1P1, KIAA1328, HNRNPA1P54, DMAC2L, GK5, GTF2IRD2, CNKSR3, SPATA17, SSH2, SYCP3, YIPF4, ADAMTSL3, ATF4P3, SLFN12L, GNL3L, NIPBL, ZNF333, ACTR3C, SERPINE3, ZNF320,
PLA2G4B, RPL5P9, MIGA1, CCDC40, HCAR1, ATXN7L3B, KAT6A, RPL10P1, ABC7-42418200C9.1, AC007387.2, RP11-307A17.2, RP11-473P24.2, MPV17L, ZNF658, PDGFA, NOL12, POU5F2, CACNA1A, TBC1D10A, RPS2P48, ZIK1P1, RPS13P2, GTF2IRD2B, VPS13C, ZEB1,
ESYT3, NHSL2, HOOK3, EEF1DP4, FTO, LPP, PHF21A, RPS6KA5, MEFV, RBM25, NPFFR1, ANKRD20A2P, N4BP2L2, PGBD4, KLRD1, TPT1P3, ZNF516, INTS6, RP11-358L22.2, ZNF689, ZNF562, CBFA2T2, NEUROD1, PCCA, SLC9A4,
TRPM6, RP11-573M3.3, CATSPER2, ATP9B, NIFKP4, VCPIP1, RPL15P21, RPL35AP23, RPL23AP37, RPL5P34, PPM1K, XRN1, TET2, SCLT1, RPL36AP41, UTRN, AP000769.1, EML6, RP11-252A24.2, DCUN1D3, ATF4P4, CDKL5, RP11-93O17.2, VPS13B, SYNE2,
VENTXP4, RP11-113C12.2, ZNF688, GFOD2, GUCD1, IQCC, C5AR2, L3MBTL4, TMEM154, MARVELD2, ZNF70, RP11-449H3.1, ZNF451, SLC25A48, DALRD3, ZNF264, SFI1, GABPB2, RP11-140L24.3, ZNF611, ANKRD44, WTIP, RP5-1049N15.2, GATD1, OLA1P3,
LINC02210, XPNPEP3, TSEN54, PATJ, PCNX2, SFT2D2, R3HDM2P2, ZBTB37, FBXW7, CFAP97D1, PTEN, BLTP1, MORN3, ZNF483, ATP1A4, AL022397.1, KMT2C, HMGB1P44, CTC-281F24.3, RP11-111M22.2, ZNF37BP, SBF2, GBP1P1, RALGAPA1, C12orf76,
ATF4P1, HIPK1, TBC1D24, KDM7A, ZNF101, SULT1A1, APOL4, ZNF292, SUOX, RPL23AP75, CA5A, EPC1, USF3, FBXL20, AKAP9, GNGT2, ZNF506, SAMD12, ZSWIM1, AAK1, MOGAT3, FAM228B, DICER1, CTC-470C15.1, GATAD2B,
SUZ12P1, ZNF397, NCOR1, RP11-333A23.2, PHC3, IFT20, UBE2W, ZNF658B, MDM4, GALK2, MGAT4C, C4orf36, TRIM72, CDKL1, RESF1, RP11-587D21.1, HELB, ZNF347, RPL5P1, EXOSC3P1, MYO3B, SMAD2, RPL13P6, FRK
